Organism: Homo sapiens
Source: Harmonizome dataset GO Molecular Function Annotations 2025
Set type: molecular function
Association: gene-molecular function associations from curated gene annotations
Measurement: association by literature curation

Genes (23):
- ACKR1 (atypical chemokine receptor 1 (Duffy blood group))
- ACKR2 (atypical chemokine receptor 2)
- ACKR3 (atypical chemokine receptor 3)
- ACKR4 (atypical chemokine receptor 4)
- CCR1 (C-C motif chemokine receptor 1)
- CCR2 (C-C motif chemokine receptor 2)
- CCR3 (C-C motif chemokine receptor 3)
- CCR5 (C-C motif chemokine receptor 5)
- CCR6 (C-C motif chemokine receptor 6)
- CCR7 (C-C motif chemokine receptor 7)
- CCR8 (C-C motif chemokine receptor 8)
- CCR9 (C-C motif chemokine receptor 9)
- CCRL2 (C-C motif chemokine receptor like 2)
- CNOT6 (CCR4-NOT transcription complex subunit 6)
- CX3CR1 (C-X3-C motif chemokine receptor 1)
- CXCR1 (C-X-C motif chemokine receptor 1)
- CXCR2 (C-X-C motif chemokine receptor 2)
- CXCR3 (C-X-C motif chemokine receptor 3)
- CXCR4 (C-X-C motif chemokine receptor 4)
- CXCR5 (C-X-C motif chemokine receptor 5)
- CXCR6 (C-X-C motif chemokine receptor 6)
- XCR1 (X-C motif chemokine receptor 1)
- ZFP36 (ZFP36 zinc finger CCCH-type)

Gene set: C-C chemokine binding
Interacting selectively and non-covalently with a C-C chemokine; C-C chemokines do not have an amino acid between the first two cysteines of the characteristic four-cysteine motif. (Gene Ontology, GO_0019957)
Link: http://amigo.geneontology.org/amigo/term/GO:0019957
